Organism: Canis lupus familiaris
Source: Gene Ontology annotations
Aspect: biological process
Evidence codes: IBA biological aspect of ancestor; IEA electronic annotation; ISA sequence alignment

Genes annotated directly (2):
- MYO6 (myosin VI): involved in, IBA; IEA
- KCNMA1 (potassium calcium-activated channel subfamily M alpha 1): involved in, ISA PMID:8973172

Further genes annotated to more specific terms (10):
WHRN, USH1C, TPRN, SLC4A7, PLS1, KCNQ1, CLRN2, PDZD7, MYO3B, JAG2

GO term: inner ear auditory receptor cell differentiation
The process in which a relatively unspecialized inner cell acquires specialized features of an auditory hair cell.
Identifier: GO:0042491
Synonyms: auditory hair cell differentiation
Parent terms: is a hair cell differentiation; is a inner ear receptor cell differentiation
Child terms with annotated genes: auditory receptor cell fate commitment (1); auditory receptor cell development (9)
